# TG(16:0/18:0/20:1(11Z))[iso6]

Organism: Homo sapiens
Source: Harmonizome dataset HMDB Metabolites of Enzymes
Set type: metabolite
Association: protein-metabolite associations by manual literature curation
Measurement: association by literature curation

Genes (30):
- CPT2 (carnitine palmitoyltransferase 2)
- CES1 (carboxylesterase 1)
- LIPG (lipase G, endothelial type)
- PLIN4 (perilipin 4)
- MTTP (microsomal triglyceride transfer protein)
- CPT1A (carnitine palmitoyltransferase 1A)
- DGAT1 (diacylglycerol O-acyltransferase 1)
- PNPLA2 (patatin like domain 2, triacylglycerol lipase)
- PNLIPRP3 (pancreatic lipase related protein 3)
- MOGAT3 (monoacylglycerol O-acyltransferase 3)
- DGAT2 (diacylglycerol O-acyltransferase 2)
- LIPF (lipase F, gastric type)
- PNLIPRP1 (pancreatic lipase related protein 1)
- APOC2 (apolipoprotein C2)
- LIPC (lipase C, hepatic type)
- PNLIPRP2 (pancreatic lipase related protein 2 (gene/pseudogene))
- LPL (lipoprotein lipase)
- CEL (carboxyl ester lipase)
- MGLL (monoglyceride lipase)
- P4HB (prolyl 4-hydroxylase subunit beta)
- MOGAT1 (monoacylglycerol O-acyltransferase 1)
- CPT1B (carnitine palmitoyltransferase 1B)
- PNPLA4 (patatin like domain 4, phospholipase and triacylglycerol lipase)
- MOGAT2 (monoacylglycerol O-acyltransferase 2)
- LIPE (lipase E, hormone sensitive type)
- PNLIP (pancreatic lipase)
- PNPLA3 (patatin like domain 3, 1-acylglycerol-3-phosphate O-acyltransferase)
- PLB1 (phospholipase B1)
- LIPA (lipase A, lysosomal acid type)
- GPAT3 (glycerol-3-phosphate acyltransferase 3)

Link: http://www.hmdb.ca/metabolites/HMDB05368
